# GO0007608 sensory perception of smell

Organism: Homo sapiens
Source: miEAA, miRWalk GO mature

microRNAs (27):
- hsa-let-7b-5p
- hsa-miR-1-3p
- hsa-miR-10a-5p
- hsa-miR-124-3p
- hsa-miR-125b-5p
- hsa-miR-1296-5p
- hsa-miR-1301-3p
- hsa-miR-1303
- hsa-miR-148b-3p
- hsa-miR-155-5p
- hsa-miR-16-5p
- hsa-miR-17-5p
- hsa-miR-18a-3p
- hsa-miR-21-5p
- hsa-miR-23b-3p
- hsa-miR-26b-5p
- hsa-miR-320a-3p
- hsa-miR-320b
- hsa-miR-324-3p
- hsa-miR-331-3p
- hsa-miR-335-5p
- hsa-miR-34a-5p
- hsa-miR-615-3p
- hsa-miR-7-5p
- hsa-miR-877-5p
- hsa-miR-98-5p
- hsa-miR-99a-5p
